Phenotype: Phaeohyphomycosis
Species: Homo sapiens
Database: Human Phenotype Ontology gene annotations
Description: Phaeohyphomycosis refers to infections due to a large group of heterogenous organisms called dematiaceous or melanized fungi. These fungi are distinguished by the predominance of melanin in their cell walls, which likely acts as a virulence factor. Virtually, everyone is exposed to dematiaceous fungi through inhalation, as they are ubiquitous in the environment, although the development of infection is extremely uncommon.
Identifier: HP:6000031
Parent terms: is a Opportunistic fungal infection

Genes with this phenotype in their diseases (1):
- CARD9 (caspase recruitment domain family member 9): predisposition to invasive fungal disease due to CARD9 deficiency (OMIM:212050)
